regulation of protein deubiquitination (GO:0090085)
Homo sapiens, miEAA, GO Annotations indirect mature

microRNAs (22):
hsa-miR-106b-5p, hsa-miR-1252-5p, hsa-miR-127-5p, hsa-miR-128-3p, hsa-miR-17-5p, hsa-miR-20a-5p, hsa-miR-20b-5p, hsa-miR-214-5p, hsa-miR-216a-3p, hsa-miR-27a-3p, hsa-miR-27b-3p, hsa-miR-302c-5p, hsa-miR-3143, hsa-miR-324-3p, hsa-miR-3681-3p, hsa-miR-485-5p, hsa-miR-519d-3p, hsa-miR-541-5p, hsa-miR-543, hsa-miR-6796-3p, hsa-miR-8068, hsa-miR-93-5p
